Bartter disease type 2
Homo sapiens, Rat Genome Database disease ontology annotations

A Bartter disease that has material basis in homozygous or compound heterozygous mutation in the potassium channel ROMK gene (KCNJ1) on chromosome 11q24.

Identifier: DOID:0110143
Synonyms: BARTS2; Bartter syndrome type 2; Bartter syndrome type 2 antenatal; Hyperprostaglandin E syndrome 2; HYPOKALEMIC ALKALOSIS WITH HYPERCALCIURIA 2, ANTENATAL; KCNJ1-RELATED CONDITION
Parent terms: is a Bartter disease
Evidence codes: EXP inferred from experiment; IAGP association of genotype and phenotype; ISS sequence or structural similarity

Genes annotated directly (1):
- KCNJ1 (potassium inwardly rectifying channel subfamily J member 1): EXP from CTD; IAGP from ClinVar; IAGP from OMIM; 15 more
